Organism: Rattus norvegicus
Source: miEAA, GO Annotations indirect mature

microRNAs (6):
rno-miR-1-3p, rno-miR-15b-5p, rno-miR-16-5p, rno-miR-30a-5p, rno-miR-30c-5p, rno-miR-34a-5p

microRNA set: endoplasmic reticulum calcium ion homeostasis (GO:0032469)
